Organism: Homo sapiens
Source: Harmonizome dataset DisGeNET Gene-Disease Associations
Set type: disease
Association: gene-disease associations curated from genetic association studies
Measurement: genetic association by data aggregation from genome-wide association and other genetic association studies

Genes (60):
- KY (kyphoscoliosis peptidase)
- DES (desmin)
- CRYAB (crystallin alpha B)
- AKT1 (AKT serine/threonine kinase 1)
- BAG3 (BAG cochaperone 3)
- PRDX6 (peroxiredoxin 6)
- ACTA1 (actin alpha 1, skeletal muscle)
- LMNA (lamin A/C)
- COX8A (cytochrome c oxidase subunit 8A)
- KLHL40 (kelch like family member 40)
- CAPN3 (calpain 3)
- PLN (phospholamban)
- XIRP1 (xin actin binding repeat containing 1)
- CPOX (coproporphyrinogen oxidase)
- PSME1 (proteasome activator subunit 1)
- UCHL1 (ubiquitin C-terminal hydrolase L1)
- ACTC1 (actin alpha cardiac muscle 1)
- MATR3 (matrin 3)
- SLC24A1 (solute carrier family 24 member 1)
- NUP62 (nucleoporin 62)
- SYNM (synemin)
- DCTN4 (dynactin subunit 4)
- MYOT (myotilin)
- HSPB8 (heat shock protein family B (small) member 8)
- CHD7 (chromodomain helicase DNA binding protein 7)
- USH2A (usherin)
- TPM2 (tropomyosin 2)
- KHDRBS1 (KH RNA binding domain containing, signal transduction associated 1)
- ANO5 (anoctamin 5)
- FHL1 (four and a half LIM domains 1)
- GFAP (glial fibrillary acidic protein)
- LDB3 (LIM domain binding 3)
- TARDBP (TAR DNA binding protein)
- MYH7 (myosin heavy chain 7)
- FN1 (fibronectin 1)
- CS (citrate synthase)
- PYROXD1 (pyridine nucleotide-disulphide oxidoreductase domain 1)
- TTR (transthyretin)
- CFL2 (cofilin 2)
- LOC102724560 (cystathionine beta-synthase like)
- GTF2H1 (general transcription factor IIH subunit 1)
- ATP2A1 (ATPase sarcoplasmic/endoplasmic reticulum Ca2+ transporting 1)
- XIRP2 (xin actin binding repeat containing 2)
- WASHC5 (WASH complex subunit 5)
- GSN (gelsolin)
- DMD (dystrophin)
- IL1B (interleukin 1 beta)
- FLNC (filamin C)
- COX5A (cytochrome c oxidase subunit 5A)
- NRAP (nebulin related anchoring protein)
- SQSTM1 (sequestosome 1)
- PDLIM5 (PDZ and LIM domain 5)
- PTEN (phosphatase and tensin homolog)
- SLC7A10 (solute carrier family 7 member 10)
- CPT1B (carnitine palmitoyltransferase 1B)
- ACTB (actin beta)
- TTN (titin)
- CBS (cystathionine beta-synthase)
- HMBS (hydroxymethylbilane synthase)
- DNAJB6 (DnaJ heat shock protein family (Hsp40) member B6)

Set: Myofibrillar Myopathy
Myofibrillar structural changes characterized by abnormal intracellular accumulation of the intermediate filament desmin and other proteins. (Human Phenotype Ontology, HP_0003715)
Link: https://www.disgenet.org/browser/0/1/0/C2678065
